# CDA

Organism: Homo sapiens
Source: miEAA, NPInter mature

microRNAs (23):
- hsa-miR-1911-3p
- hsa-miR-4261
- hsa-miR-892b
- hsa-miR-4306
- hsa-miR-193a-3p
- hsa-miR-1205
- hsa-miR-510-5p
- hsa-miR-193b-3p
- hsa-miR-3163
- hsa-miR-494-3p
- hsa-miR-185-3p
- hsa-miR-544b
- hsa-miR-577
- hsa-miR-554
- hsa-miR-345-5p
- hsa-miR-19b-1-5p
- hsa-miR-875-3p
- hsa-miR-628-3p
- hsa-miR-1914-3p
- hsa-miR-940
- hsa-miR-122-3p
- hsa-miR-1299
- hsa-miR-342-3p
